Organism: Homo sapiens
Source: Harmonizome dataset CTD Gene-Chemical Interactions
Set type: chemical
Association: gene-chemical associations by manual literature curation
Measurement: association by literature curation

Genes (11):
- IL6R (interleukin 6 receptor)
- CCL3 (C-C motif chemokine ligand 3)
- CCL5 (C-C motif chemokine ligand 5)
- KCNN2 (potassium calcium-activated channel subfamily N member 2)
- KCNN1 (potassium calcium-activated channel subfamily N member 1)
- CXCL8 (C-X-C motif chemokine ligand 8)
- CCL4 (C-C motif chemokine ligand 4)
- SLC22A2 (solute carrier family 22 member 2)
- CCL2 (C-C motif chemokine ligand 2)
- TP53 (tumor protein p53)
- VEGFA (vascular endothelial growth factor A)

Gene list: Dequalinium
Link: http://ctdbase.org/detail.go?type=chem&acc=D003868
